microRNA set: skeletal system development
Species: Mus musculus
Database: miEAA, miRPathDB GO Biological process mature

microRNAs (10):
mmu-miR-133a-3p, mmu-miR-466n-3p, mmu-miR-669m-3p, mmu-miR-2861, mmu-miR-582-5p, mmu-miR-133b-3p, mmu-miR-501-5p, mmu-miR-135a-5p, mmu-miR-125b-2-3p, mmu-miR-135b-5p
